GO term: positive regulation of inner ear auditory receptor cell differentiation
Species: Rattus norvegicus
Database: Gene Ontology annotations
Description: Any process that activates or increases the frequency, rate or extent of auditory hair cell differentiation.
Identifier: GO:0045609
Synonyms: positive regulation of auditory hair cell differentiation; up regulation of auditory receptor cell differentiation; up-regulation of auditory receptor cell differentiation; upregulation of auditory receptor cell differentiation
Parent terms: is a positive regulation of epidermal cell differentiation; is a regulation of inner ear auditory receptor cell differentiation; is a positive regulation of inner ear receptor cell differentiation
Regulates: positively regulates inner ear auditory receptor cell differentiation
Aspect: biological process
Evidence codes: ISO sequence orthology

Genes annotated directly (1):
- Atoh1 (atonal bHLH transcription factor 1): acts upstream of or within, ISO
